APICAL PLASMA MEMBRANE
Homo sapiens, Enrichr library COMPARTMENTS Curated 2025

Set type: proteins located in a subcellular compartment
Resource: https://compartments.jensenlab.org/Search

Genes (266):
ATP12A, CRB3, ABCB11, MIPEP, STX3, PRKCSH, PTEN, SLC23A1, PARD6A, IQGAP1, ABCC2, FRMD6, KCNE1, MSN, PODXL, SLC6A19, DRAM2, TLR9, SCNN1B, GPIHBP1, FRMD1, MTDH, ABCC1, CDHR5, LNX1,
SLC39A4, CD34, CFAP126, SLC2A1, CRB1, CEACAM5, MGAM, SLC5A6, SLC4A5, SLC12A2, SLC22A3, USH2A, SLC20A2, SLC47A1, SLC4A7, SLC3A2, SLC22A4, PARD3, MINDY4, ABCC4, ATP6V1B1, OCLN, ABCB4, GJA1, OCEL1,
EMP2, UMOD, SLC22A12, SLC4A10, ATP1B1, SLC4A11, AQP8, ATP6V1B2, ATP1A4, SLC38A1, DSTYK, SLC12A3, SCNN1A, AQP2, SLC31A1, ATP1B3, AKR1A1, ANXA13, SLC15A1, CUBN, TMEM114, JAG1, SHROOM3, SLC22A8, AGER,
SLC5A1, SLC46A1, SLC7A1, SLC34A3, SHROOM1, SLC28A1, LRRC15, ANXA1, PLPP1, KCNC2, CDHR2, MUC13, CBLIF, SLC30A5, EPCAM, CEACAM7, NRG1, TRPV5, RAPGEF2, KCNMA1, ABCC5, SLC34A2, SLC22A2, NHERF4, UPK2,
SLC22A5, NHS, ABCG5, TF, SLC67A1, ZMYND10, SLC44A4, LMO7, PARD6B, SLC5A8, SLC39A14, SLC6A20, ABCG8, SLC39A10, SLC7A5, SLC19A1, SLC1A1, ADCY8, ADGRG2, CYP4F12, RDX, NHERF2, CYBRD1, LCT, DLL1,
GP2, SLC26A6, AKAP7, MUC1, SLC9A8, SLC22A7, SLC5A2, SLC17A1, SLC26A7, PALS1, NOTCH1, NHERF1, PROM1, SLC16A1, HYAL2, RAB17, SLC26A11, SLC10A2, ATP8B1, ATP6V0A4, SLC34A1, PTPRQ, SLC9A3, SLC39A6, SLC2A13,
HAX1, TCIRG1, SLC6A14, TIRAP, SLCO2B1, THY1, FOLR2, CFTR, FXYD1, IL10RA, PKHD1, TEK, CD44, PARD3B, TNIK, ABCG2, SLC29A2, SLC22A13, SLC2A2, PMEL, TRPM6, SLC26A4, SLC4A2, AHCYL1, CYP4F2,
IL6R, SLC39A8, KIAA1614, SLC16A8, GPR143, SLC6A18, SHROOM4, SLC17A4, ABCB1, KNCN, RAPGEF6, SLCO1A2, NAALADL1, RAB27B, SLC11A2, PTH1R, SLC6A9, DPP4, OSMR, PTPRU, SLC17A3, SLC26A9, SHANK2, SLC12A1, AQP10,
SLC24A4, SLC29A4, PARD6G, SLC6A8, EZR, CNTFR, SLC29A1, RAB27A, SLC22A1, RHCG, SHROOM2, SLC2A5, MAL2, SLC38A3, CRIPTO, SCNN1G, SLC7A8, DUOX1, AQP6, SLC16A3, SLC6A6, LRP2, SLC15A2, ATP6V0D2, SLC16A2,
ADAM17, ABCC11, ATP6V1E1, ABCB5, CEACAM6, ANO1, SLC17A2, PROM2, STK26, PDGFRB, ENPEP, CAV1, MARVELD2, PATJ, MPP3, NEDD4L, PFKM, SLC43A1, SLC13A2, SLC14A2, SLC5A12, SLC7A9, VANGL2, ATP1B2, TMEM235,
MUC17, AQP5, BST2, PLET1, PDPN, CYP4A11, SPEF1, CEACAM1, AMN, ACE2, SLC22A11, P2RX2, CA4, PDZK1, SCNN1D, CRB2
